cellular component maintenance (GO:0043954)
Rattus norvegicus, miEAA, GO Annotations indirect mature

microRNAs (2):
- rno-miR-145-5p
- rno-miR-9a-5p
